# GATA4 (GATA binding protein 4)

Organism: Homo sapiens
Source: ChEA3 tissue library, pancreas
Content: genes co-expressed with the factor in samples of this tissue

Co-expressed genes (299):
ISX, FIGNL2, FOXA1, SBK1, RBM46, CRISPLD1, AC104131.1, APOE, TMEFF1, PLPPR3, RIMS4, ARHGAP42P2, CLIC6, CTXN1, GUCA1A, HOXA1, CPXM1, PMEL, HABP2, IGFBP2, LAMA1, MDK, HNRNPA0, FZD2, ADAMTS7,
KDM6A, FZD7, GATA6, QPRT, TLCD4, ARID3B, EMID1, IGDCC3, MEX3A, LHFPL1, SOX11, ARID3A, SSC4D, PCDHB5, SLC7A3, VWCE, HEPH, SERPINF1, VRTN, ZNF764, SERPINF2, NR2F6, PDE11A, NPY5R, ACSS3,
GPC2, FREM2, CBX2, COL26A1, PGM5P4, LLGL1, GFRA1, SP8, FAM171A2, IGF2BP1, SEMA6A, HIC2, GAL3ST3, SYNPR, RARB, PCDHB2, RCOR2, ZFP36L2, RHOU, NIPSNAP1, KEL, DLL1, TUBB2B, KRT8P36, SLC26A3,
TSPAN6, PURG, CLDN6, BCL7A, FBN3, ART5, AMHR2, VTN, SLITRK2, PRM1, COL2A1, TYRO3, UGT3A1, CDX2, CDH2, SMTNL2, CADM4, DSC2, AMOT, MEX3D, TEAD2, CD276, ECE1, MARCKSL1, SINHCAF,
CASK, SMO, SPMIP5, SOX21, CFAP77, DPY19L3, C5, GLB1, DIO1, PCDHGB4, ARSL, WFIKKN1, C1QL2, HES1, NREP, FOXJ1, RP5-961K14.1, LRRN1, MFAP2, ZMYM3, KDM5B, RP11-350D17.3, ZNF703, IGF2, EFS,
CGN, FRZB, NLGN4X, BCAM, KLHL13, TGIF2, E2F5, ADGRA3, MSI1, IGLON5, AMBP, CTPS2, DBN1, MACROH2A2, TMSB15A, GALNT16, FGFR2, TMEM178A, NRXN3, GALM, PRR5-ARHGAP8, TRAV18, CRABP1, ANKRD53, HOXA4,
TRABD2B, TBX22, NINL, ADAMTS16, PARD6G, ANKRD66, CAMSAP3, MARCKS, SOX2, RAB11FIP4, PPP6R2P1, LRAT, NNAT, UBD, SOX4, CTD-2313D3.1, CCDC60, ARSLP1, CH17-478G19.2, CD177, CADM3, NPY1R, COL4A5, VIL1, LRRC4B,
LIN28B, MVB12B, CYP26B1, RAD1P2, MOXD1, OR2I1, FAM181B, LAMB1, GPRC5C, CIMAP3, FRAT1, PBX2, TCF3, AGPAT4, SULT1C4, MAF, CCDC8, LL22NC03-24A12.9, PABPC4L, IHH, SLC17A8, GYG2, IGSF3, EBF4, EXOC7,
AKAP14, SPRING1, RNASEH1P1, ANGPT2, CCKBR, FAM162B, CDH6, TRPC4, ADGRL3, CIMIP2B, NRAP, NUAK2, WFDC2, FAM131B, SERPINA11, CKAP4, RPRM, GLYATL1, PLCL1, EFNA4, RP11-468N14.09, ZNRF1, FBLN1, GPC4, ITIH1,
LMX1B, DDAH2, PLD3, EPHB4, EFNB3, PLAAT5, VANGL2, TSGA10IP, CLDN19, CERS4, CCNJL, PLEKHG4B, DCAF12L1, GTF2IP4, BRSK1, TMEM98, PPP1R3B, MYCL, WNK2, PRMT2IP, LRIG3, IPO5P1, SALL4, MTTP, ZNF385B,
NMRK2, FZD5, TENT5B, WDR86, RP11-692N5.2, CTD-2005D20.1, CST5, NUAK1, SSBP3, NPPB, DIPK2A, DPP10, TDG, PCDHGA11, TMEM200C, HS6ST2, TNFRSF10B, RP11-589F5.4, MMP15, FOXA2, ZNF532, COL4A6, VPS37D, F8A2, ELAPOR2,
ZNF738, RBPMS, TCF7L1, NR6A1, LYPD6B, TLE1P1, PLEKHG6, ROR2, GPBAR1, ZBTB39, MLLT11, PRKAB2, DRC1, FGD1, CTNND2, CRACD, SERINC5, RPRML, KRT8, CDK2, PCDH19, RCN2, HOXB1, AUTS2
